PMC3645661 F1
Homo sapiens, Enrichr library PFOCR Pathways 2023

Study: PMC3645661
Set type: genes read from a pathway figure of a published paper
Resource: https://pfocr.wikipathways.org/

Genes (10):
- SOCS4 (suppressor of cytokine signaling 4)
- TF (transferrin)
- MTOR (mechanistic target of rapamycin kinase)
- TRF
- LRIG1 (leucine rich repeats and immunoglobulin like domains 1)
- EGFR (epidermal growth factor receptor)
- CBL (Cbl proto-oncogene)
- PTEN (phosphatase and tensin homolog)
- GRB2 (growth factor receptor bound protein 2)
- EGF (epidermal growth factor)
